calcium:cation antiporter activity (GO:0015368)
Danio rerio, FishEnrichr library GO Molecular Function 2018

Set type: genes annotated to a Gene Ontology molecular function

Genes (14):
- slc24a3 (solute carrier family 24 member 3)
- slc24a1 (solute carrier family 24 member 1)
- letm1 (leucine zipper and EF-hand containing transmembrane protein 1)
- LOC571043
- slc8a1a (solute carrier family 8 member 1a)
- slc24a4a (solute carrier family 24 member 4a)
- slc8a4a (solute carrier family 8 member 4a)
- slc24a2b (solute carrier family 24 member 2b)
- slc24a5 (solute carrier family 24 member 5)
- cax2 (cation/H+ exchanger protein 2)
- slc8a3 (solute carrier family 8 member 3)
- cax1 (cation/H+ exchanger protein 1)
- slc24a4b (solute carrier family 24 member 4b)
- si:ch73-335m24
